Structure: common atrial chamber right part endocardial lining
Species: Mus musculus
Database: Alliance of Genome Resources curated wild-type expression
Identifier: EMAPA:16822
Parent terms: is a common atrial chamber endocardial lining; part of common atrial chamber right part
Aspect: anatomical structure

Genes expressed here (2):
- Tmsb4x (thymosin, beta 4, X chromosome): (TS16, RNA in situ) PMID:14516662
- Tll1 (tolloid-like): (TS17, RNA in situ) PMID:10331975
